Organism: Homo sapiens
Source: TargetScan Human 7.2
Method: predicted from conserved seed matches in 3' UTRs; 8mer sites are usually the strongest, then 7mer-m8 and 7mer-A1

Predicted targets whose best site is 7mer-a1 (163):
AC012215.1, ACBD5, ADGRL3, AEBP2, AFF3, AGO1, ALX4, ANK2, ANO10, AP1AR, ARFGEF1, ARHGAP24, ARID1A, AXIN2, BAMBI, BBOF1, BCAS3, BCL6, BMF, C15orf61, CALM1, CAND1, CCDC43, CCDC85C, CCNT1,
CLK3, COMMD10, CRMP1, CTH, DDX52, DNAJA1, DNM3, EIF4E, ELAVL4, ELF1, EMP2, ENTPD1, EREG, ERMP1, ERP29, ESS2, EXOC8, FAM120A, FAM168A, FNBP1L, GJC1, GPAT4, GPATCH2L, HMGB1, HMX3,
HNRNPH3, HNRNPK, HSPA13, INSR, IRF1, IRF2BPL, ITGA5, KAT7, KAZN, KCNB1, KCNMB4, KLF3, KPNA1, LBH, LDB3, LDLRAD3, LIAT1, LRP6, LUC7L3, MAP3K9, MAPK3, MELK, MIER3, MIGA2, MPRIP,
MTF1, MTFR1L, MTRF1L, MXD1, NDNF, NEK6, NFIA, NFIX, NPEPPS, NR6A1, NRCAM, NSFL1C, NSUN5, NUDT18, NUTF2, PAQR5, PARD6B, PDE7A, PFKFB3, PGAP3, PHB1, PHLDA3, PIAS2, PLCL1, PPM1H,
PPP1R3A, PPP3R1, PRDM16, PSD3, PSME3, PTPRD, RAB14, RAN, RANBP2, RARA, RNF207, RNF4, S1PR1, SEPTIN5, SIK2, SLC16A13, SLC24A2, SLC8A1, SMAD1, SMARCD1, SMIM14, SNX24, SPG11, SPRY1, STIM2,
STK3, STON2, STRBP, STRN, SULF1, SVIP, SYNJ2BP, TACO1, TASOR, TCEA2, THBS1, TIAL1, TM9SF2, TNRC6B, TOB2, TRAM2, TTC19, TTI1, TXNRD1, UBE2E3, UBFD1, UBQLN2, UNC5D, USP38, VCF2,
VTI1B, VWA7, WDTC1, WWC3, XIRP1, XRN1, XRRA1, YAP1, ZEB2, ZHX3, ZNF148, ZNF518B, ZSWIM4

Predicted targets whose best site is 7mer-m8 (178):
ABHD17B, AC010336.1, AC104841.2, ACTB, AFF4, ANGPT2, ANKRD53, APBB2, ARMC8, ARNT2-DT, ATP7A, B3GNT5, BEAN1, BEND4, BROX, C4orf36, CASD1, CCDC149, CCDC93, CDH11, CDH19, CENPO, CEP128, CLCN6, CNIH1,
CNNM1, CNP, COX4I1, COXFA4, CSNK1A1, CSNK2A1, CSPP1, CTNNA1, CUX2, DAW1, DCDC2, DDX11, DDX5, DDX6, DGCR2, DGCR8, DHCR24, DMXL1, DNAAF9, DOCK3, DSC1, E2F1, EFCAB2-AS1, EPB41L1, EPB41L4B,
EPS15, ERRFI1, ETF1, EVA1A, FAM216B, FGF14, GBA1, GEMIN6, GGCX, GINS1, GLIS3, GPX3, GTF3C2, HCN1, HNRNPR, HOXD9, IL6ST, IMMT, IPO7, IVNS1ABP, JADE1, JPH4, KHNYN, KIF26B, KLF12,
LANCL3, LIMS2, LRATD2, LSAMP, LYPD6, MAGI3, MGAT4A, MID1IP1, MMAB, MORN4, MPPED1, MSL2, MTCL3, MTMR4, MXI1, MYLK4, NAA35, NCOA1, NFAT5, NFIB, NKAP, NKAPD1, NOTCH2, NUP35, OAF,
OSER1, P2RY1, PAFAH1B1, PAPLN, PDS5A, PIGV, PJA2, PLET1, POTEG, POTEI, POTEM, PPP1R1C, PPP1R8, PRKCA, PROX1, PTCHD1, PTEN, PTPRG, QTMAN, RBFOX3, RBM47, RBM8A, RNF213, RTTN, SAE1,
SALL4, SEH1L, SELENOT, SEMA4C, SEPTIN11, SEPTIN3, SGMS1, SHROOM3, SIAH1, SLC30A7, SLC71A2, SLK, SPOPL, SRGAP1, SS18, TAPT1, TBC1D13, TBCEL, TBX3, TEAD1, TET1, TLCD5, TLK1, TM9SF3, TMEM144,
TMEM236, TMEM260, TNRC6C, TOGARAM2, TPP2, TRPS1, TSC22D1, TSHZ3, UBE2G1, UBE2N, UBE2NL, UBIAD1, VASN, VPS13B, VPS52, WWC1, WWC2, XIRP2, XPO4, XPR1, XYLT1, YES1, ZFYVE16, ZNF436, ZNF536,
ZNF597, ZNF609, ZNF800

Predicted targets whose best site is 8mer (251):
SUSD1, TRAK2, ARHGAP19-SLIT1, MICAL2, SNX27, TENT4B, CRACR2B, SLC5A3, PHC2, HSD17B11, CTPS2, RBMS2, ABCD2, ROCK2, PTP4A1, PSMA4, EEF1AKMT3, GDPD5, MICU3, POU2F1, MED13L, SLC35B3, SORBS1, LRP4, PHYHIPL,
TFE3, MFNG, B4GALT6, HERC3, MAGI2, MIDEAS, PREPL, SUGT1, SATB2, NAA11, RP11-17M16.1, PNN, ZDHHC9, ONECUT1, FOXF1, RBMS1, RORA, INPPL1, CADM1, KLHL15, SBF2, NACC2, TIMCC, PTPRM, RAB9B,
RGS18, PLCB1, MINDY2, CDC27, LPCAT1, RNF157, CDK14, FZD3, SEPTIN4, NHSL2, ACSL1, GRAMD1C, ABI2, SEMA7A, CDH7, KLF7, KCND3, MECP2, SECISBP2L, RGPD6, NALF2, SMAD4, CCNJ, TIMM17A, ARRB2,
LYN, DUSP7, KIF1B, ZNF652, C11orf86, MDM4, CLDN11, TTLL7, PTK7, DLG2, TUBB6, GCC2, IL1RAPL1, SLC35A1, MGA, FRK, PSTK, CPEB2, CMTM4, USP13, SLC26A2, DBF4, MOSMO, PI16, HIPK3,
KRABD2, RPS6KA3, GPR61, AAK1, GATA3, ENC1, C3orf80, LOC100131496, LHFPL2, ADAMTS9, GPR135, CALU, SNU13, CDC20B, CALCRL, PRKCE, TASL, MAGI1, ANKRD50, EZR, ERBB4, NAA25, ETNK1, SIRAL1, HOXD13,
NSF, CHIC1, H2AJ, RLIG1, SH3GL3, SCD5, B4GALT5, RGPD4, INHBA, PRMT6, CHN1, LYSMD3, GRAMD2A, MYO5B, ENPP4, RBM12, AMOT, TP53INP1, SLC4A4, NECAP1, SLC19A2, GXYLT1, ZBTB38, AP1G1, LCOR,
KMT2A, SH3BGRL3, ZCCHC14, CLTC, ESRRG, ZBTB20, PTPRJ, ZEB1, SP4, EPB41, TBX18, MMD, RAP2B, PURG, CREBRF, GMFB, QKI, RUNX1, PCNX1, HIF1AN, LRRK2, SCMH1, ELK3, CSF1, EVA1C,
MSI2, BMPER, NTNG1, CALCOCO1, CENPF, ENSG00000197991, SIPA1L1, UBR1, TP53BP2, HELLS, ARHGAP17, RBPMS2, BTBD3, CDK19, AL626787.1, JADE3, PAX9, TNFAIP8, HOOK3, PDE3B, HS3ST1, PPP1R15B, VEGFA, EVX1, IKZF4,
DCHS1, TNPO1, ERBB3, CBX1, SERTAD2, BICC1, CC2D2B, DOK4, LAMC1, SP6, MGRN1, HOXC12, ABHD10, FSD1L, RAB11FIP1, ITGB3BP, NKX2-3, CFL2, TGFA, PICALM, NEU1, FBXO24, PET117, DLEU1, SYPL2,
TAOK1, RUNX2, TOR1AIP2, LRP1, LIN9, NKD1, ZNF638, GOLM2, TFDP2, FBXO22, RNF146, LPAR1, KNTC1, CDC42BPB, RTN3, CREB1, STS, WNK2, DSC2, TSHR, MARCKS, GLRB, SRSF10, SPATA13, NALF1,
MED1

microRNA family: miR-205-5p
